# Progressive myoclonic epilepsy with dystonia

Organism: Homo sapiens
Source: Orphanet rare diseases and associated genes

Progressive myoclonic epilepsy with dystonia is a rare, genetic epilepsy syndrome characterized by neonatal or early infantile onset of severe, progressive, typically frequent and prolonged myoclonic seizures that are refractory to treatment, associated with localized and/or generalized paroxysmal dystonia (which later becomes persistent). Other features include severe hypotonia, hemiplegia, psychomotor regression (or lack of psychomotor development) and progressive cerebral and cerebellar atrophy, with affected individuals becoming progressively non-reactive to environmental stimuli.

Associated genes (1):
- TBC1D24 (TBC1 domain family member 24): disease-causing germline mutation(s) (loss of function), PMID:21087195 PMID:23343562

Identifier: ORPHA:352596
Parent terms: is a Monogenic disease with epilepsy
